Thermosulfidibacter takaii ABI70S6: curated Gene Ontology annotations
Source: UniProt-GOA
Evidence codes: EXP inferred from experiment

L-malate dehydrogenase (NAD+) activity (molecular function, GO:0030060)
- mdh (Malate dehydrogenase): enables, EXP PMID:29420286

citrate synthase activity (molecular function, GO:0036440)
- gltA (Citrate synthase): enables, EXP PMID:29420286
